Organism: Drosophila melanogaster
Source: FlyBase gene groups

Members (1):
- pix (pixie)

Gene group: Abce atp-binding cassette transporter subfamily (ABCE)
Identifier: FBgg0000549
Parent terms: subgroup of Atp-binding cassette transporter-like - non-transporting (ABC-NT)
